GO term: NLRP1 inflammasome complex
Species: Canis lupus familiaris
Database: Gene Ontology annotations
Description: An inflammasome complex that consists of two components, NLRP1 (NALP1) and caspase-1 or caspase-5. The exact mechanisms of NLRP1 activation remain obscure, but potassium ion efflux appears to be essential.
Identifier: GO:0072558
Synonyms: NALP1 inflammasome complex
Parent terms: is a canonical inflammasome complex
Aspect: cellular component
Evidence codes: IEA electronic annotation; ISS sequence or structural similarity

Genes annotated directly (3):
- PYCARD (PYD and CARD domain containing): part of, IEA
- CASP4 (caspase 4, apoptosis-related cysteine peptidase): part of, ISS
- NLRP1 (NLR family pyrin domain containing 1): part of, IEA
